GO term: ubiquitin-like protein binding
Species: Danio rerio
Database: Gene Ontology annotations
Description: Binding to a small conjugating protein such as ubiquitin or a ubiquitin-like protein.
Identifier: GO:0032182
Synonyms: small conjugating protein binding
Parent terms: is a protein binding
Child terms with annotated genes: SUMO binding (4); ubiquitin binding (40)
Aspect: molecular function
Evidence codes: IPI physical interaction

Genes annotated directly (1):
- usp18 (ubiquitin specific peptidase 18): enables, IPI with UniProtKB:Q64339 PMID:28165509

Further genes annotated to more specific terms (44):
- aup1 (AUP1 lipid droplet regulating VLDL assembly factor)
- cuedc1a (CUE domain containing 1a)
- dnaaf10 (dynein axonemal assembly factor 10)
- faf1 (Fas associated factor 1)
- gga1 (golgi associated, gamma adaptin ear containing, ARF binding protein 1)
- gga3a (golgi associated, gamma adaptin ear containing, ARF binding protein 3a)
- gga3b (golgi associated, gamma adaptin ear containing, ARF binding protein 3b)
- hgs (hepatocyte growth factor-regulated tyrosine kinase substrate)
- n4bp1 (nedd4 binding protein 1)
- otub1b (OTU deubiquitinase, ubiquitin aldehyde binding 1b)
- rad23ab (RAD23 homolog A, nucleotide excision repair protein b)
- rad23b (RAD23 homolog B, nucleotide excision repair protein)
- rae1 (ribonucleic acid export 1)
- rnf111 (ring finger protein 111)
- rnf168 (ring finger protein 168)
- rnf8 (ring finger protein 8, E3 ubiquitin protein ligase)
- shrprbck1r (sharpin and rbck1 related)
- si:ch73-173p19.1 (si:ch73-173p19.1)
- si:ch73-70k4.1 (si:ch73-70k4.1)
- simc1 (SUMO interacting motifs containing 1)
- smarcad1a (SNF2 related chromatin remodeling ATPase with DExD box 1a)
- smarcad1b (SNF2 related chromatin remodeling ATPase with DExD box 1b)
- stam2 (signal transducing adaptor molecule (SH3 domain and ITAM motif) 2)
- tab2 (TGF-beta activated kinase 1 (MAP3K7) binding protein 2)
- tdg.2 (thymine DNA glycosylase, tandem duplicate 2)
- tollip (toll interacting protein)
- tom1 (target of myb1 membrane trafficking protein)
- tom1l2a (target of myb1 like 2 membrane trafficking protein a)
- tom1l2b (target of myb1 like 2 membrane trafficking protein b)
- tsg101b (tumor susceptibility 101b)
- ubap1 (ubiquitin associated protein 1)
- ubap1la (ubiquitin associated protein 1-like a)
- ubap1lb (ubiquitin associated protein 1-like b)
- ubr5 (ubiquitin protein ligase E3 component n-recognin 5)
- ubxn10 (UBX domain protein 10)
- ubxn11 (UBX domain protein 11)
- ubxn2a (UBX domain protein 2A)
- ubxn7 (UBX domain protein 7)
- uevld (UEV and lactate/malate dehyrogenase domains)
- usp13 (ubiquitin specific peptidase 13)
- usp16 (ubiquitin specific peptidase 16)
- uspl1 (ubiquitin specific peptidase like 1)
- vps36 (vacuolar protein sorting 36 homolog)
- wdr48b (WD repeat domain 48b)
